Aphanotriccus audax: curated Gene Ontology annotations
Source: UniProt-GOA
Evidence codes: ISS sequence or structural similarity

mitochondrial inner membrane (cellular component, GO:0005743)
- MT-CYB (Cytochrome b): located in, ISS
